# absorption of visible light

Organism: Xenopus tropicalis
Source: Gene Ontology annotations
Aspect: biological process
Evidence codes: IBA biological aspect of ancestor

The reception of a (visible light) photon by a cell, visible light being defined as having a wavelength within the range 380-780 nm.

Genes annotated directly: involved in, IBA (8):
rho, opn1lw, opn1sw, opnpl [provisonal], opn1sw2, opnpp, LOC100489056, opnpt

Identifier: GO:0016038
Parent terms: is a light absorption
